# decreased susceptibility to weight gain

Organism: Mus musculus
Source: Mouse Genome Informatics, Mammalian Phenotype annotations of single-gene genotypes

smaller increase in body weight over time when compared to the average increase in weight on the same diet, with equal energy (calorie) intake

Genes whose perturbation gives this phenotype (30):
- Foxo6 (forkhead box O6): Foxo6<tm1(KOMP)Vlcg>/Foxo6<tm1(KOMP)Vlcg> PMID:25944898
- Hif1an (hypoxia-inducible factor 1, alpha subunit inhibitor): Hif1an<tm1.2Rsjo>/Hif1an<tm1.2Rsjo> PMID:20399150
- Clpp (caseinolytic mitochondrial matrix peptidase proteolytic subunit): Clpp<Gt(IST11134F10)Tigm>/Clpp<Gt(IST11134F10)Tigm> PMID:23851121; Clpp<Gt(IST13563G11)Tigm>/Clpp<Gt(IST13563G11)Tigm> PMID:23851121
- Dennd5b (DENN domain containing 5B): Dennd5b<em1Smgo>/Dennd5b<em1Smgo> PMID:30837651
- Cmklr2 (chemerin chemokine-like receptor 2): Cmklr2<tm1.1Dgen>/Cmklr2<tm1.1Dgen> PMID:29793502
- Paqr9 (progestin and adipoQ receptor family member IX): Paqr9<em1Jddl>/Paqr9<em1Jddl> PMID:30061575
- Pgf (placental growth factor): Pgf<tm1Pec>/Pgf<tm1Pec> PMID:17003333
- Hdac4 (histone deacetylase 4): Hdac4<em1Hcu>/Hdac4<em1Hcu> PMID:32153359
- Mark2 (MAP/microtubule affinity regulating kinase 2): Mark2<tm1Hpw>/Mark2<tm1Hpw> PMID:20733003
- P2ry14 (purinergic receptor P2Y, G-protein coupled, 14): P2ry14<tm1.1Shbg>/P2ry14<tm1.1Shbg> PMID:24993824
- Nr1h4 (nuclear receptor subfamily 1, group H, member 4): Nr1h4<tm1Gonz>/Nr1h4<tm1Gonz> PMID:11030617
- Hsd11b1 (hydroxysteroid 11-beta dehydrogenase 1): Hsd11b1<tm1.2Tuck>/Hsd11b1<tm1.2Tuck> PMID:23832962
- Cyth3 (cytohesin 3): Cyth3<tm2a(KOMP)Wtsi>/Cyth3<tm2a(KOMP)Wtsi> PMID:30837656
- Pcna (proliferating cell nuclear antigen): Pcna<tm1.1Scwh>/Pcna<tm1.1Scwh> PMID:23201573
- Sis (sucrase isomaltase): Sis<em1(IMPC)J>/Sis<em1(IMPC)J> PMID:34914943
- Selenon (selenoprotein N): Selenon<tm1.2Mred>/Selenon<tm1.2Mred> PMID:21858002
- Gcgr (glucagon receptor): Gcgr<tm1Jcp>/Gcgr<tm1Jcp> PMID:21853126
- Foxa3 (forkhead box A3): Foxa3<tm1Khk>/Foxa3<tm1Khk> PMID:25225406
- Agtr2 (angiotensin II receptor, type 2): Agtr2<tm1Tin>/Y PMID:15793237
- Ldlr (low density lipoprotein receptor): Ldlr<tm1Her>/Ldlr<tm1Her> PMID:18466986
- Pzp2 (PZP alpha-2-macroglobulin like 2): Pzp<tm1Vln>/Pzp<tm1Vln> PMID:7544347
- Plaat3 (phospholipase A and acyltransferase 3): Plaat3<tm1.1Hsul>/Plaat3<tm1.1Hsul> PMID:19136964
- Dok1 (docking protein 1): Dok1<tm1Yyam>/Dok1<tm1Yyam> PMID:18204460
- Plppr5 (phospholipid phosphatase related 5): Plppr5<em2Gpt>/Plppr5<em2Gpt> PMID:33692754
- Slc25a25 (solute carrier family 25 (mitochondrial carrier, phosphate carrier), member 25): Slc25a25<tm1.1Kz>/Slc25a25<tm1.1Kz> PMID:21296886
- Ahsg (alpha-2-HS-glycoprotein): Ahsg<tm1Mbl>/Ahsg<tm1Mbl> PMID:12145157
- Hspa12a (heat shock protein family A (Hsp70) member 12A): Hspa12a<tm1.1Zdi>/Hspa12a<tm1.1Zdi> PMID:30742088
- Gpd2 (glycerol phosphate dehydrogenase 2, mitochondrial): Gpd2<tm1Lbr>/Gpd2<tm1Lbr> PMID:12093799
- Gpr82 (G protein-coupled receptor 82): Gpr82<tm1Shbg>/Y PMID:22216272
- Ikbke (inhibitor of kappaB kinase epsilon): Ikbke<tm1Dgen>/Ikbke<tm1Dgen> PMID:21371440

Further genes annotated to more specific terms (151):
Abcg1, Abhd11, Abhd6, Acot11, Adam29, Adcy3, Adig, Adipor2, Aebp1, Ahnak, Akt1, Akt2, Alkal2, Apol6, Arhgef11, Arid5b, Arrdc3, Arv1, Bcat2, Bmal1, C1qtnf1, Cacna1b, Cacna1g, Camkk2, Cav1,
Cbl, Ccdc92, Cers6, Chchd4, Cidec, Clstn3, Cnot3, Cnot6l, Cnpy2, Cnr1, Col1a1, Col5a3, Crbn, Creb3, Crebbp, Crtc3, Dgat1, Dusp1, Epm2aip1, Eprs1, Esrra, Fabp2, Fabp5, Fbn1, Foxs1,
Fto, G0s2, Galp, Gatm, Gdf3, Ghsr, Gm16364, Gpat3, Gpr21, Gpr50, Gpr75, Gt(ROSA)26Sor, Hadh, Hmga2, Impact, Inpp5k, Inppl1, Irx3, Itprid2, Kcna3, Kcnj11, Kmt2d, Lclat1, Lipe, Lncenc1,
Lnpep, Lrp3, Lrp6, Lrrc8c, Lyplal1, Maf1, Mapk13, Mapk8, Mark3, Mark4, Mboat4, Mchr1, Mfsd2a, Mir378a, Mirc54, Mogat2, Mpzl3, Mtm1, Ncoa3, Ncor1, Nmur2, Noct, Npc1l1, Nr2c2, Opa1,
Or12d17, Or4m1, Pask, Pde10a, Plin1, Plin2, Pnlip, Pnrc2, Pparg, Ppargc1a, Ppp1r3g, Prcp, Prkab1, Prkar2b, Ptpn1, Ptpn11, Ranbp2, Rcan2, Rln3, Rmi1, Robo4, Rock2, Saa3, Samd4, Scd1,
Sdc3, Sertad2, Sgms2, Sik3, Slc13a5, Slc25a24, Slc27a5, Slurp1, Smim20, Snord116, Socs3, Sra1, Tbc1d1, Tchp, Tmem126b, Tnf, Traj18, Trim72, Trpc4ap, Trpv1, Ucp1, Vcp, Xaf1, Zbtb22, Zfand5,
Zfp217

Identifier: MP:0010182
Parent terms: is a abnormal susceptibility to weight gain
Child terms with annotated genes: decreased susceptibility to age related obesity (10); decreased susceptibility to diet-induced obesity (154)
